Organism: Homo sapiens
Source: Rat Genome Database disease ontology annotations
Evidence codes: EXP inferred from experiment; IAGP association of genotype and phenotype

Genes annotated directly (27):
- AGTR2 (angiotensin II receptor type 2): EXP from CTD PMID:12089445
- ARHGEF9 (Cdc42 guanine nucleotide exchange factor 9): EXP from CTD PMID:21807943
- ARX (aristaless related homeobox): IAGP PMID:11971879; IAGP PMID:15850492
- ATRX (ATRX chromatin remodeler): EXP from CTD PMID:19291773; IAGP PMID:12116232
- CASK (calcium/calmodulin dependent serine protein kinase): EXP from CTD PMID:19165920
- DIPK2B (divergent protein kinase domain 2B): EXP from CTD PMID:21264219
- DLG3 (discs large MAGUK scaffold protein 3): EXP from CTD PMID:15185169; IAGP PMID:15185169
- FGD1 (FYVE, RhoGEF and PH domain containing 1): EXP from CTD PMID:11940089
- GDI1 (GDP dissociation inhibitor 1): EXP from CTD PMID:8826463; IAGP PMID:22002931
- HUWE1 (HECT, UBA and WWE domain containing E3 ubiquitin protein ligase 1): IAGP from ClinVar PMID:25741868
- IL1RAPL1 (interleukin 1 receptor accessory protein like 1): EXP from CTD PMID:18801879
- IQSEC2 (IQ motif and Sec7 domain ArfGEF 2): EXP from CTD PMID:20473311
- MAOA (monoamine oxidase A): EXP from CTD PMID:8503438
- MECP2 (methyl-CpG binding protein 2): IAGP PMID:11309367
- MED12 (mediator complex subunit 12): IAGP PMID:17334363; IAGP PMID:24039113
- OPHN1 (oligophrenin 1): EXP from CTD PMID:17941886; IAGP PMID:12805098; IAGP PMID:21796728
- PCDH19 (protocadherin 19): EXP from CTD PMID:18469813
- PQBP1 (polyglutamine binding protein 1): EXP from CTD PMID:14634649
- PTCHD1 (patched domain containing 1): EXP from CTD PMID:21091464
- RAB39B (RAB39B, member RAS oncogene family): EXP from CTD PMID:20159109
- RAB40AL (RAB40A like): EXP from CTD PMID:22581972
- SLC6A8 (solute carrier family 6 member 8): EXP from CTD PMID:18350323
- SYP (synaptophysin): EXP from CTD PMID:19377476
- UPF3B (UPF3B regulator of nonsense mediated mRNA decay): EXP from CTD PMID:17704778
- ZNF41 (zinc finger protein 41): EXP from CTD PMID:14628291
- ZNF674 (zinc finger protein 674): EXP from CTD PMID:16385466
- ZNF711 (ZFX family zinc finger ZNF711): EXP from CTD PMID:19377476

Further genes annotated to more specific terms (143):
- SMS (spermine synthase)
- ARHGEF6 (Rac/Cdc42 guanine nucleotide exchange factor 6)
- SPTAN1 (spectrin alpha, non-erythrocytic 1)
- ATP6AP2 (ATPase H+ transporting accessory protein 2)
- KLHL15 (kelch like family member 15)
- SRPK3 (SRSF protein kinase 3)
- NAA10 (N-alpha-acetyltransferase 10, NatA catalytic subunit)
- RPL10 (ribosomal protein L10)
- ZMYM3 (zinc finger MYM-type containing 3)
- GABBR2 (gamma-aminobutyric acid type B receptor subunit 2)
- HMOX1 (heme oxygenase 1)
- KIF4A (kinesin family member 4A)
- ZNF81 (zinc finger protein 81)
- HCFC1 (host cell factor C1)
- PDHB (pyruvate dehydrogenase E1 subunit beta)
- CTBP1 (C-terminal binding protein 1)
- SYNE1 (spectrin repeat containing nuclear envelope protein 1)
- SPTA1 (spectrin alpha, erythrocytic 1)
- SMC1A (structural maintenance of chromosomes 1A)
- USP9X (ubiquitin specific peptidase 9 X-linked)
- FGFRL1 (fibroblast growth factor receptor like 1)
- ADIPOQ (adiponectin, C1Q and collagen domain containing)
- IGBP1 (immunoglobulin binding protein 1)
- FTSJ1 (FtsJ RNA 2'-O-methyltransferase 1)
- MIR199A2 (microRNA 199a-2)
- WNK3 (WNK lysine deficient protein kinase 3)
- HS6ST2 (heparan sulfate 6-O-sulfotransferase 2)
- PDHX (pyruvate dehydrogenase complex component X)
- HSD17B10 (hydroxysteroid 17-beta dehydrogenase 10)
- PHF6 (PHD finger protein 6)
- TIMP1 (TIMP metallopeptidase inhibitor 1)
- ZDHHC15 (zDHHC palmitoyltransferase 15)
- FOXG1 (forkhead box G1)
- AFF2 (ALF transcription elongation factor 2)
- SOX3 (SRY-box transcription factor 3)
- BRWD3 (bromodomain and WD repeat domain containing 3)
- KDM5C (lysine demethylase 5C)
- SNAP25 (synaptosome associated protein 25)
- OGT (O-linked N-acetylglucosamine (GlcNAc) transferase)
- APP (amyloid beta precursor protein)
- CLCN4 (Cl-/H+ antiporter 4)
- SOD2 (superoxide dismutase 2)
- ERCC6 (ERCC excision repair 6, chromatin remodeling factor)
- SMARCE1 (SWI/SNF related BAF chromatin remodeling complex subunit E1)
- STAG2 (STAG2 cohesin complex component)
- USP27X (ubiquitin specific peptidase 27 X-linked)
- SLITRK2 (SLIT and NTRK like family member 2)
- DLD (dihydrolipoamide dehydrogenase)
- RLIM (ring finger protein, LIM domain interacting)
- PAK3 (p21 (RAC1) activated kinase 3)
- DCX (doublecortin)
- PRPS1 (phosphoribosyl pyrophosphate synthetase 1)
- CSTF2 (cleavage stimulation factor subunit 2)
- RNU4ATAC (RNA, U4atac small nuclear)
- SLC9A7 (solute carrier family 9 member A7)
- AIFM1 (apoptosis inducing factor mitochondria associated 1)
- CNKSR2 (connector enhancer of kinase suppressor of Ras 2)
- TAF1 (TATA-box binding protein associated factor 1)
- HNRNPH2 (heterogeneous nuclear ribonucleoprotein H2)
- PITX2 (paired like homeodomain 2)
- PEX26 (peroxisomal biogenesis factor 26)
- PEX5 (peroxisomal biogenesis factor 5)
- FRMPD4 (FERM and PDZ domain containing 4)
- STEEP1 (STING1 ER exit protein 1)
- MID2 (midline 2)
- DDX3X (DEAD-box helicase 3 X-linked)
- IDUA (alpha-L-iduronidase)
- ACSL4 (acyl-CoA synthetase long chain family member 4)
- MMP2 (matrix metallopeptidase 2)
- CUL4B (cullin 4B)
- SHROOM4 (shroom family member 4)
- ACOX1 (acyl-CoA oxidase 1)
- E4F1 (E4F transcription factor 1)
- RPS6KA3 (ribosomal protein S6 kinase A3)
- ATP6V1A (ATPase H+ transporting V1 subunit A)
- PEX13 (peroxisomal biogenesis factor 13)
- SETDB1 (SET domain bifurcated histone lysine methyltransferase 1)
- FMR1 (fragile X messenger ribonucleoprotein 1)
- RBMX (RNA binding motif protein X-linked)
- MMP9 (matrix metallopeptidase 9)
- KIF1A (kinesin family member 1A)
- PCK2 (phosphoenolpyruvate carboxykinase 2, mitochondrial)
- CTCF (CCCTC-binding factor)
- KCNJ10 (potassium inwardly rectifying channel subfamily J member 10)
- SMARCA1 (SNF2 related chromatin remodeling ATPase 1)
- TRPV4 (transient receptor potential cation channel subfamily V member 4)
- MNT (MAX network transcriptional repressor)
- LOX (lysyl oxidase)
- DLAT (dihydrolipoamide S-acetyltransferase)
- IFNG (interferon gamma)
- SLC16A2 (solute carrier family 16 member 2)
- FAM50A (family with sequence similarity 50 member A)
- NKAP (NFKB activating protein)
- ZC4H2 (zinc finger C4H2-type containing)
- HIVEP2 (HIVEP zinc finger 2)
- EIF2S3 (eukaryotic translation initiation factor 2 subunit gamma)
- SYN1 (synapsin I)
- PDHA1 (pyruvate dehydrogenase E1 subunit alpha 1)
- MAP2 (microtubule associated protein 2)
- ABCD1 (ATP binding cassette subfamily D member 1)
- NEXMIF (neurite extension and migration factor)
- NONO (non-POU domain containing octamer binding)
- ACSBG1 (acyl-CoA synthetase bubblegum family member 1)
- BCOR (BCL6 corepressor)
- GLRA2 (glycine receptor alpha 2)
- IDS (iduronate 2-sulfatase)
- CDKL5 (cyclin dependent kinase like 5)
- SOD1 (superoxide dismutase 1)
- PHF8 (PHD finger protein 8)
- UBE2A (ubiquitin conjugating enzyme E2 A)
- LAS1L (LAS1 like ribosome biogenesis factor)
- LAMP2 (lysosome associated membrane protein 2)
- ATP7A (ATPase copper transporting alpha)
- MMP10 (matrix metallopeptidase 10)
- FLNA (filamin A)
- AP1S2 (adaptor related protein complex 1 subunit sigma 2)
- PDP1 (pyruvate dehydrogenase phosphatase catalytic subunit 1)
- ZFP92 (ZFP92 zinc finger protein)
- THOC2 (THO complex subunit 2)
- HPRT1 (hypoxanthine phosphoribosyltransferase 1)
- TSPAN7 (tetraspanin 7)
- FANCM (FA complementation group M)
- SFTPA2 (surfactant protein A2)
- NRXN3 (neurexin 3)
- FGF13 (fibroblast growth factor 13)
- SATB2 (SATB homeobox 2)
- LAMB1 (laminin subunit beta 1)
- NPHP1 (nephrocystin 1)
- CLIC2 (CLIC family member 2)
- ZFX (zinc finger protein X-linked)
- XDH (xanthine dehydrogenase)
- RMND1 (required for meiotic nuclear division 1 homolog)
- MSL3 (MSL complex subunit 3)
- GRIA3 (glutamate ionotropic receptor AMPA type subunit 3)
- ZDHHC9 (zDHHC palmitoyltransferase 9)
- POLA1 (DNA polymerase alpha 1, catalytic subunit)
- EGR2 (early growth response 2)
- HDAC8 (histone deacetylase 8)
- SLC9A6 (solute carrier family 9 member A6)
- NSDHL (NAD(P) dependent 3-beta-hydroxysteroid dehydrogenase NSDHL)
- CP (ceruloplasmin)
- CYFIP1 (cytoplasmic FMR1 interacting protein 1)
- PTPN1 (protein tyrosine phosphatase non-receptor type 1)

Disease: X-Linked Intellectual Developmental Disorders
A class of genetic disorders resulting in INTELLECTUAL DISABILITY that is associated either with mutations of GENES located on the X CHROMOSOME or aberrations in the structure of the X chromosome (SEX CHROMOSOME ABERRATIONS).
Identifier: DOID:9005867
Synonyms: X-Linked Intellectual Developmental Disorder; X-Linked Mental Retardation; X-Linked Mental Retardation Disorders; X Linked Mental Retardation Syndromes
Parent terms: is a X-linked monogenic disease; is a intellectual disability; is a Nervous System Heredodegenerative Disorders
Child terms with annotated genes: Danon disease (1); Allan-Herndon-Dudley syndrome (1); non-syndromic X-linked intellectual disability (39); cerebral creatine deficiency syndrome 1 (4); syndromic X-linked intellectual disability (69); alpha thalassemia-X-linked intellectual disability syndrome (1); Charcot-Marie-Tooth disease X-linked recessive 4 (1); syndromic microphthalmia 1 (2); methylmalonic acidemia and homocysteinemia cblX type (1); CK syndrome (1); severe congenital encephalopathy due to MECP2 mutation (1); adrenoleukodystrophy (13); Rett syndrome (14); mucopolysaccharidosis II (2); fragile X syndrome (8); FG syndrome (3); Menkes disease (3); Lesch-Nyhan syndrome (2); pyruvate decarboxylase deficiency (8); Coffin-Lowry syndrome (1); INTELLECTUAL DEVELOPMENTAL DISORDER, X-LINKED, WITH PANHYPOPITUITARISM (1); Wittwer Syndrome (2); Roifman Syndrome (2); X-Linked Mental Retardation with Isolated Growth Hormone Deficiency (1); Atkin Syndrome (1); Classical Lissencephalies and Subcortical Band Heterotopias (3)
